Organism: Homo sapiens
Source: Enrichr library Rummagene signatures
Set type: gene sets mined from supplementary tables of open-access papers
Resource: https://rummagene.com/

Labelled down (532):
A1BG, ABHD14B, ABHD15, ABHD17B, ACTG1, ADAM17, ADAM28, ADAMTS2, ADHFE1, ADIPOR1, ADORA3, AFF2, AGFG1, AGTPBP1, AHNAK, AHR, AIPL1, AKR1C1, AKR1C2, AKR1C3, AKR1C4, ALDH5A1, ALOX15B, AMFR, ANKH,
ANKRD28, ANP32B, ANXA1, ARHGAP24, ARHGAP6, ARL4A, ARL4C, ARMH4, ARSK, ASPH, ATP5MC2, BASP1, BCAT1, BRI3BP, BTF3, BTG1, CA2, CA8, CACNA2D3, CACNB3, CASP2, CATSPER2, CC2D2A, CCDC6, CCDC69,
CCER2, CCND2, CCND3, CCNI, CD163, CD248, CD302, CD9, CD99, CDCA7L, CDK6, CEBPD, CELA1, CELF2, CEP112, CEP44, CFL2, CHKA, CHPT1, CIRBP, CITED2, CLEC4E, CLN8, CMTM8, CNIH1,
COX4I1, CPM, CPNE8, CRIP1, CRIP2, CRISPLD2, CRTAP, CRY2, CSDE1, CSF3R, CSGALNACT2, CSNK1E, CTNNB1, CXCR4, CXXC5, CYP1B1, CYTIP, DAAM1, DDIT4, DENND3, DENND6A, DEXI, DGKI, DLG4, DNMBP,
DPH5, DTNA, DUSP1, ECHDC3, EDEM1, EEF1A1, EEF1A1P5, EEF1B2, EEF2, EIF1, EIF2S3, EIF2S3B, EIF3A, EIF3E, EIF3F, EIF3H, EIF3L, EIF4B, EMB, ERGIC1, ETS2, EVA1B, EVI2B, F13A1, FAM117B,
FAM219B, FAM53B, FBL, FBXL3, FCGBP, FCHSD2, FEM1B, FILIP1L, FKBP5, FLT3, FMN1, FNBP1L, FOS, FOXO1, FOXO3, FRAT1, FURIN, FXYD5, GAB2, GAB4, GABARAPL1, GABARAPL3, GAS7, GFOD1, GGNBP2,
GNG2, GPD1L, GPER1, GPR183, GPR34, GSPT2, GTF2H2, GTF2H2C, GTF2H2C_2, GZF1, HAP1, HBEGF, HBP1, HERC2, HIPK2, HIPK3, HMGB2, HNRNPA1, HNRNPA1L2, HNRNPA1L3, HOMER3, HPGD, IER3, IER5L, IFNGR1,
IL13RA1, IL18, IL1R2, IL1RAP, IL27RA, INSR, INTS10, IQGAP2, IRAK3, IRS2, ITGAE, ITSN1, JDP2, KCNA7, KCND3, KCNE1, KCNJ2, KCNK9, KCTD20, KIAA0825, KLF12, KLF5, KLF9, KLHL2, KLHL21,
KLHL24, KLHL8, KRT10, L3MBTL3, LAMC1, LAPTM5, LDHB, LDLRAD3, LGALS2, LMNA, LMNTD1, LPL, LSP1, LYPD3, MACIR, MAFB, MAFG, MAN2A2, MAP2K1, MAP2K6, MAP3K20, MAP4K4, MARCHF1, MARVELD1, MB,
MCL1, MDM2, ME1, MED26, MEGF9, METTL9, MFGE8, MICAL2, MIDEAS, MIEF1, MIS18BP1, MKNK2, MLXIP, MLXIPL, MN1, MPP7, MPRIP, MPST, MT-ATP6, MT-ATP8, MT-CO1, MT-CO2, MT-CO3, MT-CYB, MT-ND1,
MT-ND2, MT-ND3, MT-ND4, MT-ND4L, MTARC1, MTURN, MXD4, MYADM, MZT2A, MZT2B, NACA, NAP1L1, NECTIN4, NEDD4L, NEO1, NFE2L2, NHLRC4, NISCH, NME4, NPM1, NRGN, NT5DC3, NUGGC, OCLN, P2RY1,
P2RY13, P4HA3, PABPC1, PABPC3, PABPC4, PAN3, PCNX1, PDGFC, PDLIM1, PELI1, PER1, PGPEP1, PHC2, PI4K2A, PIAS2, PICK1, PIK3IP1, PIK3R1, PKP2, PLCD3, PLD1, PLIN2, PLXND1, PMP22, POU5F1,
POU5F1B, PPARGC1A, PPM1B, PPM1F, PPP1R3D, PREX1, PROK2, PRRG3, PRRT3, PTBP2, PTEN, PTGER2, RAB31, RAB3A, RACK1, RASA4, RASA4B, RBM48, RCC1, RFX4, RGS2, RHBDL2, RNASE6, RNF130, RNF144B,
RNPC3, ROCK1, RPH3A, RPL10A, RPL11, RPL12, RPL13, RPL13A, RPL14, RPL15, RPL18, RPL19, RPL21, RPL22, RPL23, RPL23A, RPL24, RPL26, RPL26L1, RPL27, RPL27A, RPL29, RPL3, RPL30, RPL31,
RPL32, RPL34, RPL35A, RPL36, RPL36A, RPL37, RPL37A, RPL37AP8, RPL38, RPL39, RPL4, RPL5, RPL6, RPL7, RPL7A, RPL8, RPL9, RPLP0, RPLP0P6, RPLP1, RPLP2, RPS11, RPS12, RPS13, RPS14,
RPS15A, RPS16, RPS18, RPS19, RPS2, RPS20, RPS21, RPS23, RPS24, RPS25, RPS26, RPS26P11, RPS27, RPS27A, RPS28, RPS29, RPS3, RPS3A, RPS4X, RPS5, RPS6, RPS7, RPS8, RPS9, RPSA,
RPSA2, RSL1D1, RTN3, RUNX2, S1PR1, SAMSN1, SAP30, SAT1, SATB1, SCHIP1, SCN3B, SDC4, SEC11A, SEPTIN11, SERPINI2, SERTAD2, SESN1, SGCB, SGIP1, SGMS2, SGSH, SH2D4A, SH3PXD2B, SIM2, SLA,
SLC1A3, SLC25A25, SLC30A1, SLC35E3, SLC38A1, SLC38A2, SLC5A10, SLC6A15, SLC7A11, SLC9D1, SMAP2, SMIM11, SORL1, SOX4, SPARC, SPATA6, SPNS3, SPRY1, SRGAP1, SRGAP2, SRPK2, ST6GALNAC3, STK17B, SULT1B1, SYN1,
TAGLN2, TBC1D16, TCAF2, TCAF2C, TCP11L2, TGFBI, THBS1, THSD1, TIPIN, TKT, TLE1, TMCC3, TMEM14B, TMEM14C, TMEM14DP, TMEM14EP, TMEM170B, TMEM213, TMEM39A, TMOD1, TMPRSS2, TMX4, TNFRSF21, TNNI1, TOMM7,
TOP1MT, TPCN1, TPPP3, TPST1, TPT1, TPT1P8, TPTE, TPTE2, TPTEP2-CSNK1E, TRAF5, TREM1, TRIB1, TSC22D3, TSPAN14, TSPAN2, TSPAN4, TTC3, TUBA4A, TXNIP, TYW5, UBA52, UBALD2, UPP1, UQCRB, USHBP1,
USP22, USP53, UTF1, VASH2, VCAN, VIM, VNN1, VSIR, WASF2, WEE1, WLS, YY2, ZBED4, ZBTB16, ZC3H6, ZC3H7A, ZDHHC11, ZDHHC11B, ZDHHC20, ZDHHC7, ZFAND5, ZFP36, ZFP36L2, ZFYVE28, ZIK1,
ZMAT3, ZNF358, ZNF395, ZNF419, ZNF773, ZNF791, ZSCAN12

Gene set: PMC7176434-aax9856 Table S9.xlsx-down - CT00D-feature
Study: PMC7176434
